Organism: Homo sapiens
Source: MSigDB 2026.2.Hs, GO biological process

Members (70):
ACTR6, ATF4, BAZ1B, BAZ2A, BNC1, CARM1, CAVIN1, CEBPA, CREBBP, DDX11, DDX21, DEK, DHX33, EIF2AK3, ERBB2, ERCC6, FLNA, HEATR1, IPPK, LYAR, MACROH2A1, MACROH2A2, MAF1, MARS1, MTOR,
MYBBP1A, MYO1C, NOL11, NOP53, NUCLEOLIN, PHF8, PIH1D1, POLR1A, POLR1B, POLR1C, POLR1D, POLR1E, POLR1F, POLR1G, POLR1H, POLR2E, POLR2F, POLR2H, POLR2K, POLR2L, PRR7, PWP1, RASL11A, RRN3, RRN3P1,
RRN3P2, SF3B1, SIRT7, SMARCA4, SMARCA5, SMARCB1, SPTY2D1, TAF1, TAF1A, TAF1B, TAF1C, TBP, TCOF1, TTF1, UBTF, UBTFL1, UBTFL6, UTP15, WDR43, WDR75

Set: GOBP_TRANSCRIPTION_BY_RNA_POLYMERASE_I
transcription by RNA polymerase I
Exact source: GO:0006360
